Organism: Homo sapiens
Source: Human Phenotype Ontology gene annotations

Genes with this phenotype in their diseases (3):
- CEP85L (centrosomal protein 85L): Posterior-predominant lissencephaly-broad flat pons and medulla-midline crossing defects syndrome (ORPHA:572013, very frequent)
- DCC (DCC netrin 1 receptor): gaze palsy, familial horizontal, with progressive scoliosis, 2 (OMIM:617542, 3/3)
- MACF1 (microtubule actin crosslinking factor 1): Posterior-predominant lissencephaly-broad flat pons and medulla-midline crossing defects syndrome (ORPHA:572013, very frequent)

Further genes annotated to more specific terms (5):
- ACBD6 (acyl-CoA binding domain containing 6)
- PI4K2A (phosphatidylinositol 4-kinase type 2 alpha)
- RERE (arginine-glutamic acid dipeptide repeats)
- TUBB3 (tubulin beta 3 class III)
- ZEB2 (zinc finger E-box binding homeobox 2)

Phenotype: Abnormality of the anterior commissure
An anomaly of the anterior commissure, a bundle of nerve fibers that connect the two cerebral hemispheres across the midline. The anterior commissure plays a role in pain sensation and contains decussating fibers from the olfactory tracts.
Identifier: HP:0030301
Parent terms: is a Abnormal cerebral white matter morphology
Child terms with annotated genes: Agenesis of the anterior commissure (2); Hypoplastic anterior commissure (5)
